Organism: Homo sapiens
Source: GTRD 20.06 (part 6 of 7)
Method: at least one ChIP-seq meta-cluster of the factor in the promoter, -1000 to +100 bp from the transcription start site

Bound genes, continued:
PID1, PIDD1, PIERCE1, PIERCE2, PIEZO1, PIEZO2, PIF1, PIGA, PIGB, PIGBOS1, PIGC, PIGG, PIGH, PIGL, PIGM, PIGN, PIGO, PIGO-AS1, PIGP, PIGQ, PIGS, PIGT, PIGU, PIGV, PIGW,
PIGX, PIGZ, PIH1D1, PIH1D2, PIK3AP1, PIK3C2A, PIK3C2B, PIK3C3, PIK3CA, PIK3CA-DT, PIK3CB, PIK3CD, PIK3CD-AS2, PIK3IP1, PIK3R1, PIK3R2, PIK3R3, PIK3R4, PIK3R5, PIK3R5-DT, PIK3R6, PIKFYVE, PIM1, PIM3, PIMREG,
PIN1, PIN1-DT, PIN4, PINK1, PINLYP, PINX1, PIP4K2A, PIP4K2B, PIP4K2C, PIP4P1, PIP4P2, PIP5K1A, PIP5K1B, PIP5K1C, PIP5KL1, PIPOX, PIR, PIRAT1, PISD, PITHD1, PITPNA, PITPNA-AS1, PITPNB, PITPNC1, PITPNM1,
PITPNM2, PITPNM2-AS1, PITPNM3, PITRM1, PITX1, PITX1-AS1, PITX2, PITX3, PIWIL1, PIWIL3, PIWIL4, PIWIL4-AS1, PJA2, PJVK, PKD1, PKD1P5, PKD1P6, PKD2, PKD2L2, PKDCC, PKHD1L1, PKIA, PKIB, PKIG, PKM,
PKMYT1, PKN1, PKN2, PKN3, PKNOX1, PKNOX2, PKNOX2-DT, PKP1, PKP2, PKP3, PKP4, PLA2G12A, PLA2G15, PLA2G2D, PLA2G4B, PLA2G4C, PLA2G4D, PLA2G4E-AS1, PLA2G6, PLA2G7, PLA2R1, PLAA, PLAAT1, PLAAT3, PLAAT4,
PLAAT5, PLAC8, PLAC9, PLAC9P1, PLAG1, PLAGL1, PLAGL2, PLAT, PLAU, PLAUR, PLBD1, PLBD1-AS1, PLBD2, PLCB2, PLCB3, PLCB4, PLCD1, PLCD3, PLCG1, PLCG1-AS1, PLCH1, PLCH2, PLCL1, PLCL2, PLCXD1,
PLCXD2, PLD1, PLD2, PLD3, PLD4, PLD5, PLD6, PLEC, PLEK2, PLEKHA1, PLEKHA2, PLEKHA3, PLEKHA4, PLEKHA5, PLEKHA6, PLEKHA7, PLEKHA8, PLEKHA8P1, PLEKHB1, PLEKHB2, PLEKHD1, PLEKHF1, PLEKHF2, PLEKHG1, PLEKHG2,
PLEKHG3, PLEKHG4, PLEKHG4B, PLEKHG5, PLEKHG6, PLEKHH1, PLEKHH2, PLEKHH3, PLEKHJ1, PLEKHM1, PLEKHM1P1, PLEKHM2, PLEKHM3, PLEKHN1, PLEKHO1, PLEKHO2, PLGRKT, PLIN2, PLIN3, PLIN5, PLK1, PLK2, PLK3, PLK4, PLK5,
PLLP, PLOD1, PLOD2, PLOD3, PLP2, PLPBP, PLPP1, PLPP2, PLPP3, PLPP4, PLPP5, PLPP6, PLPP7, PLPPR1, PLPPR2, PLPPR3, PLPPR4, PLPPR5, PLRG1, PLS1, PLS3, PLSCR1, PLSCR2, PLSCR3, PLSCR4,
PLTP, PLVAP, PLXDC1, PLXDC2, PLXNA1, PLXNA2, PLXNA3, PLXNA4, PLXNB1, PLXNB2, PLXNB3, PLXNC1, PLXND1, PM20D1, PM20D2, PMAIP1, PMEL, PMEPA1, PMF1, PMF1-BGLAP, PML, PMM1, PMP22, PMPCA, PMPCB,
PMS1, PMS2, PMS2P3, PMS2P4, PMS2P7, PMVK, PNCK, PNISR, PNKD, PNKP, PNMA1, PNMA2, PNMA3, PNMA8A, PNMA8C, PNMT, PNN, PNO1, PNP, PNPLA1, PNPLA2, PNPLA3, PNPLA4, PNPLA5, PNPLA6,
PNPLA7, PNPLA8, PNPO, PNPT1, PNRC1, PNRC1-DT, PNRC2, POC1A, POC1B-GALNT4, POC5, PODN, PODNL1, PODXL, PODXL2, POFUT1, POFUT2, POFUT3, POFUT4, POGK, POGLUT1, POGLUT2, POGLUT3, POGZ, POLA1, POLA2,
POLB, POLD1, POLD2, POLD3, POLD4, POLDIP2, POLDIP3, POLE, POLE2, POLE3, POLE4, POLG, POLG-DT, POLG2, POLH, POLI, POLK, POLL, POLM, POLN, POLR1A, POLR1B, POLR1C, POLR1E, POLR1G,
POLR1H, POLR1HASP, POLR2B, POLR2C, POLR2D, POLR2E, POLR2F, POLR2F-AS1, POLR2G, POLR2H, POLR2I, POLR2J, POLR2J2, POLR2J2-UPK3BL1, POLR2J3-UPK3BL2, POLR2J4, POLR2K, POLR2L, POLR2M, POLR3A, POLR3B, POLR3C, POLR3D, POLR3E, POLR3F,
POLR3G, POLR3GL, POLR3H, POLR3K, POLRMT, POM121, POM121C, POM121L2, POMC, POMGNT1, POMGNT2, POMK, POMP, POMT1, POMT2, POMZP3, PON1, PON2, PON3, POP1, POP4, POP5, POP7, POPDC1, POPDC1-AS1,
POPDC3, POR, PORCN, PORCN-DT, POT1, POU2AF1, POU2AF3, POU2F1, POU2F2, POU2F3, POU3F1, POU3F2, POU3F3, POU4F1, POU4F2, POU4F3, POU5F1, POU6F1, POU6F2-AS1, PPA1, PPA2, PPAN, PPAN-P2RY11, PPARA, PPARD,
PPARG, PPARGC1B, PPAT, PPATP1, PPCDC, PPCS, PPDPF, PPEF1, PPFIA1, PPFIA2, PPFIA3, PPFIA4, PPFIBP1, PPFIBP2, PPHLN1, PPIA, PPIB, PPIC, PPID, PPIE, PPIEL, PPIF, PPIG, PPIH, PPIL2,
PPIL3, PPIL4, PPIL6, PPIP5K2, PPL, PPM1A, PPM1B, PPM1D, PPM1F, PPM1G, PPM1H, PPM1J, PPM1K, PPM1K-DT, PPM1L, PPM1M, PPM1N, PPME1, PPOX, PPP1CA, PPP1CB, PPP1CC, PPP1R10, PPP1R11, PPP1R12A,
PPP1R12A-AS1, PPP1R12C, PPP1R13B, PPP1R13B-DT, PPP1R13L, PPP1R14A, PPP1R14B, PPP1R14B-AS1, PPP1R14C, PPP1R15A, PPP1R15B, PPP1R16A, PPP1R16B, PPP1R18, PPP1R1A, PPP1R1B, PPP1R1C, PPP1R2, PPP1R21, PPP1R26, PPP1R26-AS1, PPP1R27, PPP1R2B, PPP1R35, PPP1R35-AS1,
PPP1R36, PPP1R37, PPP1R3B, PPP1R3C, PPP1R3D, PPP1R3E, PPP1R3F, PPP1R3G, PPP1R42, PPP1R7, PPP1R8, PPP1R9A, PPP1R9B, PPP2CA, PPP2CB, PPP2R1A, PPP2R1B, PPP2R2A, PPP2R2B, PPP2R2C, PPP2R2D, PPP2R3A, PPP2R3B, PPP2R3C, PPP2R5A,
PPP2R5B, PPP2R5C, PPP2R5CP, PPP2R5D, PPP2R5E, PPP3CA, PPP3CA-DT, PPP3CB, PPP3CB-AS1, PPP3CC, PPP3R1, PPP4C, PPP4R1, PPP4R2, PPP4R3A, PPP4R3B, PPP4R3B-DT, PPP4R4, PPP5C, PPP5D1P, PPP6C, PPP6R1, PPP6R2, PPP6R3, PPRC1,
PPT1, PPT2, PPT2-EGFL8, PPTC7, PPWD1, PQBP1, PRAC1, PRAC2, PRADC1, PRAF2, PRAG1, PRAM1, PRAME, PRAME-AS, PRANCR, PRC1, PRCC, PRCD, PRCP, PRCPP1, PRDM1, PRDM10, PRDM10-DT, PRDM11, PRDM12,
PRDM13, PRDM14, PRDM15, PRDM16, PRDM16-DT, PRDM2, PRDM4, PRDM5, PRDM6, PRDM6-AS1, PRDM8, PRDM9, PRDX1, PRDX2, PRDX4, PRDX5, PRDX6, PREB, PRELID1, PRELID2, PRELID3A, PRELID3B, PRELID3BP5, PREP, PREPL,
PREX1, PREX2, PRF1, PRH1, PRH1-PRR4, PRICKLE1, PRICKLE2, PRICKLE2-DT, PRICKLE3, PRIM1, PRIM2, PRIMA1, PRIMPOL, PRKAA1, PRKAA2, PRKAB1, PRKAB1-AS1, PRKAB2, PRKACA, PRKACB, PRKAG1, PRKAG2, PRKAR1A, PRKAR1B, PRKAR1B-AS1,
PRKAR1B-AS2, PRKAR2A-AS1, PRKAR2B, PRKCA, PRKCB, PRKCD, PRKCE, PRKCG, PRKCH, PRKCH-AS1, PRKCQ, PRKCQ-AS1, PRKCSH, PRKCZ, PRKCZ-DT, PRKD1, PRKD2, PRKD3, PRKD3-DT, PRKDC, PRKG1, PRKG1-AS1, PRKG2, PRKRA, PRKRIP1,
PRKX, PRKY, PRLR, PRMT1, PRMT2, PRMT2IP, PRMT3, PRMT5, PRMT5-DT, PRMT7, PRMT8, PRMT9, PRND, PRNP, PROC, PROCA1, PROCR, PRODHLP, PROK2, PROKR1, PROM1, PRORP, PRORSD1P, PROS1, PROSER1,
PROSER2, PROSER3, PROX1, PROX1-AS1, PRP4K, PRPF18, PRPF19, PRPF3, PRPF31, PRPF38A, PRPF38B, PRPF39, PRPF39-DT, PRPF4, PRPF40A, PRPF40B, PRPF6, PRPF8, PRPH, PRPS1, PRPS2, PRPSAP1, PRPSAP2, PRR11, PRR12,
PRR14, PRR14L, PRR15, PRR16, PRR18, PRR19, PRR23C, PRR29, PRR3, PRR35, PRR36, PRR4, PRR5, PRR5-ARHGAP8, PRR5L, PRR7, PRRC1, PRRC2A, PRRC2B, PRRC2C, PRRG1, PRRG3, PRRG4, PRRT1, PRRT2,
PRRT3, PRRT3-AS1, PRRT4, PRRX1, PRRX2, PRSS12, PRSS16, PRSS21, PRSS22, PRSS23, PRSS27, PRSS29P, PRSS3, PRSS30P, PRSS35, PRSS36, PRSS41, PRSS47P, PRSS55, PRSS56, PRSS57, PRTFDC1, PRTG, PRTN3, PRUNE1,
PRUNE2, PRX, PRXL2A, PRXL2B, PRXL2C, PSAP, PSAT1, PSCA, PSD, PSD2, PSD2-AS1, PSD3, PSD4, PSEN1, PSEN2, PSENEN, PSIP1, PSKH1, PSKH2, PSMA1, PSMA2, PSMA3, PSMA3-AS1, PSMA4, PSMA5,
PSMA7, PSMA8, PSMB1, PSMB10, PSMB3, PSMB4, PSMB5, PSMB7, PSMB8, PSMB8-AS1, PSMB9, PSMC2, PSMC3, PSMC3IP, PSMC4, PSMC5, PSMC6, PSMD1, PSMD10, PSMD11, PSMD12, PSMD13, PSMD14, PSMD14-DT, PSMD2,
PSMD3, PSMD4, PSMD5, PSMD6, PSMD7, PSMD7-DT, PSMD8, PSMD9, PSME1, PSME2, PSME3, PSME3IP1, PSME4, PSMF1, PSMG1, PSMG2, PSMG3, PSMG3-AS1, PSMG4, PSORS1C1, PSPH, PSRC1, PSTK, PSTPIP1, PSTPIP2,
PTAR1, PTBP1, PTBP2, PTBP3, PTCD1, PTCD2, PTCD3, PTCH1, PTCH2, PTCHD1, PTCHD4, PTCSC2, PTDSS1, PTDSS2, PTEN, PTENP1, PTENP1-AS, PTER, PTF1A, PTGDR, PTGDR2, PTGDS, PTGER1, PTGER2, PTGER3,
PTGER4, PTGES, PTGES2, PTGES2-DT, PTGES3, PTGES3L, PTGES3L-AARSD1, PTGFR, PTGFRN, PTGIR, PTGIS, PTGR1, PTGR2, PTGR3, PTGS1, PTGS2, PTH1R, PTH2R, PTHLH, PTK2, PTK2B, PTK6, PTK7, PTMA, PTMS,
PTOV1, PTOV1-AS1, PTP4A1, PTP4A2, PTP4A3, PTPA, PTPDC1, PTPMT1, PTPN1, PTPN11, PTPN12, PTPN13, PTPN14, PTPN18, PTPN2, PTPN21, PTPN23, PTPN23-DT, PTPN3, PTPN4, PTPN5, PTPN6, PTPN7, PTPN9, PTPRA,
PTPRB, PTPRCAP, PTPRD, PTPRD-AS1, PTPRD-DT, PTPRE, PTPRF, PTPRG, PTPRG-AS1, PTPRH, PTPRJ, PTPRK, PTPRM, PTPRN, PTPRN2, PTPRO, PTPRS, PTPRT, PTPRT-DT, PTPRU, PTPRVP, PTPRZ1, PTRH1, PTRHD1, PTS,
PTTG1, PTTG1IP, PTX4, PUDP, PUF60, PUM1, PUM2, PURA, PURB, PURG, PUS1, PUS10, PUS3, PUS7, PUS7L, PUSL1, PVALB, PVALEF, PVR, PVT1, PWP1, PWWP2A, PWWP2B, PWWP3A, PXDC1,
PXDN, PXK, PXMP2, PXMP4, PXN, PXN-AS1, PXT1, PXYLP1, PYCARD, PYCR1, PYCR2, PYCR3, PYDC1, PYGB, PYGL, PYGM, PYGO1, PYGO2, PYM1, PYROXD1, PYROXD2, PYURF, PYY, QARS1, QDPR,
QKI, QNG1, QPCT, QPCTL, QRFP, QRFPR, QRICH1, QRSL1, QSER1, QSOX1, QSOX2, QTGAL, QTMAN, QTMAN-AS1, QTRT1, QTRT2, R3HCC1, R3HCC1L, R3HDM1, R3HDM2, R3HDM2-DT, R3HDM4, RAB10, RAB11A, RAB11B,
RAB11B-AS1, RAB11FIP2, RAB11FIP3, RAB11FIP4, RAB11FIP5, RAB12, RAB13, RAB15, RAB17, RAB18, RAB19, RAB1A, RAB1B, RAB20, RAB21, RAB22A, RAB23, RAB24, RAB26, RAB27A, RAB27B, RAB28, RAB29, RAB2A, RAB2B,
RAB30, RAB30-DT, RAB31, RAB32, RAB33A, RAB33B, RAB33B-AS1, RAB34, RAB35, RAB35-AS1, RAB37, RAB38, RAB3A, RAB3C, RAB3GAP1, RAB3GAP2, RAB3IL1, RAB3IP, RAB3IP-DT, RAB40B, RAB40C, RAB42, RAB43, RAB44, RAB4A,
RAB4A-AS1, RAB4B, RAB5A, RAB5B, RAB5C, RAB5IF, RAB6A, RAB6B, RAB7A, RAB8A, RAB8B, RAB9A, RAB9B, RABAC1, RABEP1, RABEP2, RABEPK, RABGAP1, RABGAP1L, RABGAP1L-DT, RABGEF1, RABGGTA, RABGGTB, RABIF, RABL2A,
RABL2B, RABL3, RABL6, RAC1, RAC3, RACGAP1, RACK1, RAD1, RAD17, RAD18, RAD21, RAD21-AS1, RAD21L1, RAD23A, RAD23B, RAD50, RAD51, RAD51-AS1, RAD51AP1, RAD51AP2, RAD51B, RAD51C, RAD51D, RAD52, RAD54B,
RAD54L, RAD9A, RAD9B, RADIL, RADX, RAE1, RAET1E, RAET1E-AS1, RAET1G, RAET1K, RAET1L, RAF1, RAG1, RAG2, RAI1, RAI14, RAI2, RALA, RALB, RALBP1, RALGAPA1, RALGAPA2, RALGAPB, RALGDS, RALGPS1,
RALGPS2, RALY, RALYL, RAMAC, RAMP1, RAMP2, RAMP2-AS1, RAMP3, RAN, RANBP1, RANBP10, RANBP17, RANBP2, RANBP3, RANBP3-DT, RANBP3L, RANBP6, RANBP9, RANGAP1, RANGRF, RAP1A, RAP1B, RAP1GAP, RAP1GAP2, RAP1GDS1,
RAP2A, RAP2B, RAP2C, RAP2C-AS1, RAP2CP1, RAPGEF1, RAPGEF2, RAPGEF3, RAPGEF4, RAPGEF4-AS1, RAPGEF5, RAPGEF6, RAPGEFL1, RAPH1, RAPSN, RARA, RARB, RARG, RARRES1, RARRES2, RARS1, RARS2, RASA1, RASA2, RASA3,
RASA4, RASAL1, RASAL2, RASAL2-AS1, RASAL3, RASD1, RASD2, RASEF, RASGEF1A, RASGEF1B, RASGEF1C, RASGRF1, RASGRF2, RASGRP1, RASGRP2, RASGRP3, RASGRP4, RASIP1, RASL10A, RASL10B, RASL11A, RASL11B, RASL12, RASSF1, RASSF1-AS1,
RASSF10, RASSF2, RASSF3, RASSF3-AS1, RASSF4, RASSF5, RASSF6, RASSF7, RASSF8, RASSF8-AS1, RAVER1, RAVER2, RAX, RB1, RB1-DT, RB1CC1, RBAK, RBAK-RBAKDN, RBAKDN, RBBP4, RBBP5, RBBP6, RBBP7, RBBP8, RBBP9,
RBCK1, RBFA, RBFOX2, RBFOX3, RBIS, RBKS, RBL1, RBL2, RBM10, RBM11, RBM12, RBM12B, RBM12B-DT, RBM14, RBM14-RBM4, RBM15, RBM15-AS1, RBM15B, RBM17, RBM18, RBM19, RBM20, RBM22, RBM23, RBM24,
RBM25, RBM26, RBM26-AS1, RBM27, RBM27-POU4F3, RBM28, RBM3, RBM33, RBM33-DT, RBM34, RBM38, RBM39, RBM4, RBM42, RBM43, RBM45, RBM46, RBM46-AS1, RBM47, RBM48, RBM4B, RBM5, RBM6, RBM7, RBM8A,
RBMS1, RBMS3, RBMX, RBMX2, RBMXL1, RBP1, RBP4, RBP5, RBP7, RBPJ, RBPJL, RBPMS, RBPMS-AS1, RBPMS2, RBSN, RBX1, RC3H1, RC3H1-DT, RC3H2, RCAN1, RCAN2, RCAN2-DT, RCAN3, RCBTB1, RCBTB2,
RCC1, RCC1L, RCC2, RCCD1, RCE1, RCHY1, RCL1, RCN1, RCN2, RCN3, RCOR1, RCOR2, RCOR3, RCSD1, RCVRN, RDH10, RDH11, RDH13, RDH14, RDM1, RDM1P5, RDX, RDXP1, REC8, RECK,
RECQL, RECQL4, RECQL5, REEP1, REEP2, REEP3, REEP4, REEP5, REEP6, REL, REL-DT, RELA, RELCH, RELL1, RELL2, RELN, RELT, REM1, REN, RENBP, REPIN1, REPS1, REPS2, RER1, RERE,
RERG, RESF1, REST, RET, RETN, RETREG1, RETREG2, RETREG3, RETSAT, REV1, REV3L, REX1BD, REXO1, REXO2, REXO4, REXO5, RF02164, RFC1, RFC2, RFC3, RFC3P1, RFC4, RFESD, RFFL, RFK,
RFNG, RFPL2, RFT1, RFTN1, RFWD3, RFX1, RFX2, RFX3, RFX4, RFX5, RFX5-AS1, RFX6, RFX7, RFX8, RFXANK, RFXAP, RGCC, RGL1, RGL2, RGL3, RGL4, RGMA, RGMB, RGMB-AS1, RGP1,
RGPD8, RGS1, RGS10, RGS11, RGS12, RGS14, RGS16, RGS17, RGS19, RGS2, RGS20, RGS22, RGS3, RGS4, RGS5, RGS6, RGS7, RGS7BP, RGS8, RGS9, RGS9BP, RHBDD1, RHBDD2, RHBDD3, RHBDF1,
RHBDF2, RHBDL1, RHBDL2, RHBDL3, RHBG, RHCE, RHCG, RHEB, RHEBL1, RHEX, RHNO1, RHOA, RHOB, RHOBTB1, RHOBTB2, RHOBTB2-AS1, RHOBTB3, RHOC, RHOD, RHOF, RHOG, RHOQ, RHOT1, RHOT2, RHOU,
RHOV, RHOXF1P1, RHOXF1P2, RHPN1, RHPN1-AS1, RHPN2, RIBC1, RIBC2, RIC1, RIC3, RIC3-DT, RIC8A, RIC8B, RICTOR, RIDA, RIF1, RIGI, RIIAD1, RILP, RILPL1, RILPL2, RIMKLA, RIMKLB, RIMOC1, RIMS1,
RIMS2, RIMS3, RIMS4, RIN1, RIN3, RING1, RINL, RINT1, RIOK1, RIOK2, RIOK3, RIOX1, RIOX2, RIPK1, RIPK2, RIPK3, RIPK4, RIPOR1, RIPOR2, RIPOR3, RIPPLY2, RIPPLY3, RIT1, RITA1, RLF,
RLIG1, RLIM, RLN1, RLN2, RLN3, RMC1, RMDN1, RMDN2, RMDN3, RMI1, RMND1, RMND5A, RMND5B, RMP24, RMP64, RMRP, RN7SK, RN7SKP114, RN7SKP175, RN7SKP192, RN7SKP22, RN7SKP276, RN7SL1, RN7SL105P, RN7SL160P,
RN7SL2, RN7SL204P, RN7SL209P, RN7SL3, RN7SL356P, RN7SL402P, RN7SL448P, RN7SL471P, RN7SL521P, RN7SL525P, RN7SL555P, RN7SL556P, RN7SL657P, RN7SL68P, RN7SL736P, RN7SL794P, RN7SL832P, RNA5S11, RNA5S12, RNA5S13, RNA5S17, RNA5S9, RNA5SP146, RNA5SP152, RNA5SP155,
RNA5SP174, RNA5SP175, RNA5SP18, RNA5SP19, RNA5SP21, RNA5SP242, RNA5SP243, RNA5SP283, RNA5SP298, RNA5SP357, RNA5SP362, RNA5SP478, RNA5SP492, RNA5SP528, RNA5SP530, RNA5SP532, RNASE11, RNASE4, RNASEH1, RNASEH1-DT, RNASEH1P2, RNASEH2A, RNASEH2B, RNASEH2C, RNASEK,
RNASEK-C17orf49, RNASET2, RND1, RND2, RND3, RNF10, RNF103, RNF103-CHMP3, RNF11, RNF111, RNF114, RNF115, RNF121, RNF122, RNF123, RNF125, RNF126, RNF128, RNF13, RNF130, RNF135, RNF138, RNF139, RNF139-DT, RNF14,
RNF141, RNF144A, RNF144B, RNF145, RNF146, RNF149, RNF150, RNF152, RNF157, RNF157-AS1, RNF166, RNF167, RNF168, RNF170, RNF175, RNF180, RNF181, RNF182, RNF185, RNF187, RNF19A, RNF19B, RNF2, RNF20, RNF207,
RNF208, RNF212, RNF212-DT, RNF213, RNF213-AS1, RNF214, RNF215, RNF216, RNF216P1, RNF217, RNF217-AS1, RNF220, RNF222, RNF223, RNF224, RNF225, RNF227, RNF24, RNF25, RNF26, RNF31, RNF32, RNF32-DT, RNF34, RNF38,
RNF39, RNF4, RNF40, RNF41, RNF44, RNF5, RNF6, RNF7, RNF8, RNFT1, RNFT1-DT, RNFT2, RNGTT, RNH1, RNLS, RNMT, RNPC3, RNPC3-DT, RNPEP, RNPEPL1, RNPS1, RNU1-123P, RNU1-129P, RNU1-132P, RNU1-151P,
RNU1-154P, RNU1-38P, RNU1-5P, RNU1-6P, RNU11, RNU12, RNU2-15P, RNU2-17P, RNU2-2, RNU2-37P, RNU2-51P, RNU2-63P, RNU4-2, RNU4-26P, RNU4-39P, RNU4-92P, RNU4ATAC, RNU5D-1, RNU5E-3P, RNU5E-6P, RNU5F-2P, RNU6-1, RNU6-1084P, RNU6-1105P, RNU6-1240P,
RNU6-1262P, RNU6-1276P, RNU6-163P, RNU6-2, RNU6-20P, RNU6-283P, RNU6-346P, RNU6-386P, RNU6-403P, RNU6-664P, RNU6-680P, RNU6-7, RNU6-792P, RNU6-8, RNU6-881P, RNU6-9, RNU6-92P, RNU6ATAC, RNU7-160P, RNU7-27P, RNVU1-1, RNVU1-14, RNVU1-17, RNVU1-2, RNVU1-21,
RNVU1-22, RNVU1-23, RNVU1-26, RNVU1-28, RNVU1-2A, RNVU1-3, RNVU1-4, RNVU1-6, RNY1, RNY3, RNY4P30, RO60, ROBO1, ROBO2, ROBO3, ROBO4, ROCK1, ROCK1P1, ROCK2, ROGDI, ROM1, ROMO1, ROPN1L, ROR1, ROR2,
RORA, RORA-AS1, RORB, RORC, ROSSALIND, RP1, RP2, RP9, RP9P, RPA1, RPA2, RPA3, RPAIN, RPAP1, RPAP2, RPAP3, RPE, RPF2, RPGR, RPGRIP1, RPGRIP1L, RPH3A, RPH3AL, RPIA, RPL10,
RPL10A, RPL10P15, RPL11, RPL12, RPL13, RPL13A, RPL13P5, RPL14, RPL15, RPL15P4, RPL17, RPL17-C18orf32, RPL17P41, RPL18, RPL18A, RPL19, RPL21, RPL21P122, RPL21P29, RPL22, RPL22L1, RPL23, RPL23A, RPL23AP3, RPL23AP41,
RPL23AP5, RPL23AP7, RPL23AP79, RPL23AP82, RPL23AP89, RPL24, RPL26, RPL26L1, RPL26L1-AS1, RPL27, RPL27A, RPL28, RPL29, RPL3, RPL30, RPL31, RPL31P2, RPL32, RPL32P27, RPL34, RPL35, RPL35P10, RPL36, RPL36AL, RPL36AP34,
RPL37, RPL37A, RPL37A-DT, RPL38, RPL39, RPL39L, RPL3L, RPL4, RPL41, RPL5, RPL6, RPL7, RPL7A, RPL7AP12, RPL7AP8, RPL7L1, RPL7P50, RPL8, RPL8P4, RPL9, RPL9P17, RPLP0, RPLP1, RPLP2, RPN1,
RPN2, RPP14, RPP21, RPP25, RPP25L, RPP30, RPP38, RPP38-DT, RPP40, RPPH1, RPRD1A, RPRD1B, RPRD2, RPRM, RPRML, RPS10, RPS10-NUDT3, RPS11, RPS12, RPS12P20, RPS13, RPS14, RPS15, RPS15A, RPS16,
RPS17, RPS18, RPS19, RPS19BP1, RPS2, RPS20, RPS21, RPS21-DT, RPS23, RPS24, RPS25, RPS26, RPS27A, RPS27L, RPS28, RPS29, RPS2P23, RPS2P32, RPS2P50, RPS3, RPS3A, RPS4X, RPS4XP16, RPS5, RPS5P5,
RPS6, RPS6KA1, RPS6KA2, RPS6KA3, RPS6KA4, RPS6KA5, RPS6KA6, RPS6KB1, RPS6KB2, RPS6KL1, RPS7, RPS8, RPS9, RPSA, RPSAP31, RPSAP52, RPSAP55, RPTOR, RPUSD1, RPUSD3, RPUSD4, RRAD, RRAGA, RRAGB, RRAGC,
RRAGC-DT, RRAGD, RRAS, RRAS2, RRBP1, RREB1, RRM1, RRM2, RRM2B, RRM2P2, RRN3, RRN3P1, RRP1, RRP12, RRP15, RRP1B, RRP36, RRP7A, RRP7BP, RRP8, RRP9, RRS1, RRS1-DT, RSAD1, RSAD2,
RSBN1, RSBN1L, RSF1, RSL1D1, RSL24D1, RSPH1, RSPH1-DT, RSPH14, RSPH3, RSPH4A, RSPH6A, RSPO1, RSPO2, RSPO3, RSPO4, RSPRY1, RSRC1, RSRP1, RSU1, RTBDN, RTBDN-AS1, RTCA, RTEL1, RTEL1-TNFRSF6B, RTF1,
RTF2, RTKN, RTKN2, RTL10, RTL5, RTL6, RTL8A, RTL8B, RTL8C, RTN1, RTN2, RTN3, RTN4, RTN4IP1, RTN4R, RTN4RL1, RTN4RL1-AS1, RTN4RL2, RTP4, RTP5, RTRAF, RTTN, RUBCN, RUBCNL, RUFY1,
RUFY2, RUFY3, RUFY4, RUMY1, RUMY2, RUMY4, RUNDC1, RUNDC3A, RUNDC3B, RUNX1T1, RUNX2, RUNX3, RUSC1, RUSC1-AS1, RUSC2, RUSF1, RUSF1-DT, RUVBL1, RUVBL1-AS1, RUVBL2, RWDD1, RWDD2A, RWDD3, RWDD3-DT, RWDD4,
RXRA, RXRB, RXRG, RXYLT1, RYK, RYR1, RYR2, RYR3, RYR3-DT, S100A1, S100A10, S100A11, S100A13, S100A2, S100A4, S100A5, S100A6, S100B, S100PBP, S100Z, S1PR1, S1PR2, S1PR3, S1PR4, S1PR5,
SAAL1, SAC3D1, SACK1A, SACK1B, SACK1D, SACK1E, SACK1F, SACK1G, SACK1H, SACM1L, SACS, SAE1, SAFB, SAFB2, SALL1, SALL2, SALL3, SALL4, SALL4P1, SAMD10, SAMD11, SAMD12, SAMD13, SAMD14, SAMD15,
SAMD3, SAMD4A, SAMD4B, SAMD5, SAMD8, SAMHD1, SAMM50, SAMTOR, SANBR, SAP130, SAP18, SAP25, SAP30, SAP30-DT, SAP30BP, SAP30L, SAP30L-AS1, SAPCD2, SAR1A, SAR1B, SARAF, SARDH, SARM1, SARS1, SARS2,
SART1, SART3, SASH1, SAT1, SAT1-DT, SAT2, SATB1, SATB2, SATB2-AS1, SAV1, SAXO1, SAXO2, SAXO3, SAXO5, SAXO6, SAYSD1, SBDS, SBDSP1, SBF1, SBF1P1, SBF2, SBF2-AS1, SBK1, SBNO1, SBNO1-AS1,
SBNO2, SBSPON, SC5D, SCAANT1, SCAF1, SCAF11, SCAF4, SCAF8, SCAI, SCAMP1, SCAMP1-AS1, SCAMP2, SCAMP3, SCAMP4, SCAMP5, SCAND1, SCAND3, SCAND3-AS1, SCAP, SCAPER, SCARA3, SCARA5, SCARB1, SCARB2, SCARF1,
SCARF2, SCARNA13, SCARNA16, SCARNA17, SCARNA2, SCART1, SCCPDH, SCD, SCD5, SCFD1, SCFD2, SCG3, SCG5, SCGB3A1, SCGN, SCHIP1, SCHLAP1, SCIN, SCIRT, SCLT1, SCLY, SCMH1, SCMH1-DT, SCML1, SCML2,
SCML4, SCN1B, SCN3B, SCN4B, SCN5A, SCN8A, SCN9A, SCNN1A, SCNN1D, SCNN1G, SCO1, SCO2, SCP2, SCPEP1, SCRIB, SCRN1, SCRN2, SCRN3, SCRT1, SCRT2, SCT, SCTR, SCTR-AS1, SCUBE1, SCUBE2,
SCUBE3, SCX, SCYL1, SCYL2, SDAD1, SDAD1P1, SDC1, SDC2, SDC3, SDC4, SDCBP, SDCBP2-AS1, SDCCAG8, SDE2, SDF2, SDF2L1, SDF4, SDHA, SDHAF1, SDHAF2, SDHAF3, SDHAP1, SDHAP2, SDHAP3, SDHAP4,
SDHB, SDHC, SDHD, SDK1, SDK1-AS1, SDK2, SDR16C5, SDR39U1, SDR42E1, SDS, SDSL, SEC11A, SEC11C, SEC13, SEC14L1, SEC14L2, SEC14L4, SEC14L5, SEC16A, SEC1P, SEC22A, SEC22B, SEC22C, SEC23A, SEC23A-AS1,
SEC23B, SEC23IP, SEC24A, SEC24B, SEC24B-AS1, SEC24C, SEC24D, SEC31A, SEC31B, SEC61A1, SEC61A2, SEC61B, SEC61G, SEC61G-DT, SEC62, SEC63, SECISBP2, SECISBP2L, SECTM1, SEH1L, SEL1L2, SEL1L3, SELENBP1, SELENOF, SELENOH,
SELENOI, SELENOM, SELENON, SELENOO, SELENOOLP, SELENOS, SELENOT, SELENOV, SELENOW, SELPLG, SEM1, SEMA3A, SEMA3B, SEMA3C, SEMA3D, SEMA3E, SEMA3F, SEMA3G, SEMA4A, SEMA4B, SEMA4C, SEMA4D, SEMA4F, SEMA4G, SEMA5A,
SEMA5B, SEMA6A, SEMA6A-AS2, SEMA6B, SEMA6C, SEMA6D, SEMA7A, SENP1, SENP3, SENP5, SENP6, SENP8, SEPHS1, SEPHS1P6, SEPSECS, SEPTIN1, SEPTIN10, SEPTIN11, SEPTIN2, SEPTIN3, SEPTIN4, SEPTIN4-AS1, SEPTIN5, SEPTIN6, SEPTIN7,
SEPTIN7-DT, SEPTIN7P11, SEPTIN7P13, SEPTIN7P2, SEPTIN7P9, SEPTIN8, SEPTIN9, SEPTIN9-DT, SERAC1, SERBP1, SERF2, SERGEF, SERHL, SERHL2, SERINC1, SERINC2, SERINC4, SERINC5, SERP1, SERP2, SERPINB1, SERPINB5, SERPINB6, SERPINB8, SERPINB9,
SERPINE1, SERPINE2, SERPINF1, SERPING1, SERPINH1, SERPINI1, SERTAD2, SERTAD3, SERTAD4, SERTM1, SESN1, SESN2, SESN3, SESTD1, SET, SETBP1, SETBP1-DT, SETD1A, SETD1B, SETD2, SETD3, SETD4, SETD5, SETD6, SETD9,
SETDB1, SETDB2, SETMAR, SETX, SEZ6, SEZ6L, SEZ6L2, SF1, SF3A1, SF3A2, SF3A3, SF3B1, SF3B2, SF3B3, SF3B4, SF3B5, SF3B6, SFI1, SFMBT1, SFMBT2, SFPQ, SFR1, SFRP2, SFRP4, SFRP5,
SFSWAP, SFT2D1, SFT2D2, SFTA2, SFTA3, SFTPA1, SFTPC, SFTPD, SFXN1, SFXN2, SFXN3, SFXN4, SFXN5, SGCA, SGCB, SGCE, SGF29, SGIP1, SGK1, SGK3, SGMS1, SGMS2, SGO1, SGO2, SGPL1,
SGPP1, SGPP2, SGSH, SGSM1, SGSM2, SGSM3, SGTA, SGTB, SH2B1, SH2B2, SH2B3, SH2D2A, SH2D3A, SH2D3C, SH2D4A, SH2D4B, SH2D5, SH2D6, SH2D7, SH3BGR, SH3BGRL2, SH3BGRL3, SH3BP1, SH3BP2, SH3BP4,
SH3BP5, SH3BP5-AS1, SH3BP5L, SH3D19, SH3GL1, SH3GL2, SH3GL3, SH3GLB1, SH3GLB2, SH3KBP1, SH3PXD2A, SH3PXD2A-AS1, SH3PXD2B, SH3RF1, SH3RF2, SH3RF3, SH3TC1, SH3TC2, SH3TC2-DT, SH3YL1, SHANK1, SHANK2, SHARPIN, SHB, SHBG,
SHC1, SHC2, SHC4, SHCBP1, SHCBP1L, SHD, SHE, SHF, SHFL, SHH, SHISA2, SHISA3, SHISA4, SHISA5, SHISA6, SHISA7, SHISA8, SHISA9, SHISAL2A, SHISAL2B, SHKBP1, SHLD1, SHLD2, SHLD3, SHMT1,
SHMT2, SHOC2, SHOX2, SHPK, SHPRH, SHQ1, SHROOM1, SHROOM2, SHROOM3, SHROOM4, SHTN1, SIAE, SIAH1, SIAH2, SIAH3, SIDT1, SIDT2, SIGIRR, SIGLEC10, SIGLEC15, SIGLEC17P, SIGMAR1, SIK2, SIK3, SIKE1,
SIL1, SIM1, SIM2, SIMC1, SIN3A, SIN3B, SINHCAF, SIPA1, SIPA1L1, SIPA1L3, SIRAL1, SIRAL2, SIRPA, SIRT1, SIRT2, SIRT3, SIRT5, SIRT6, SIRT7, SIVA1, SIX1, SIX2, SIX3, SIX3-AS1, SIX4,
SIX5, SIX6, SKA2, SKA3, SKAP1, SKAP2, SKI, SKIC2, SKIC3, SKIC8, SKIDA1, SKIL, SKOR1, SKOR1-AS1, SKOR2, SKP1, SKP2, SLA, SLAIN1, SLAIN2, SLBP, SLC10A3, SLC10A4, SLC10A7, SLC11A1,
SLC11A2, SLC12A1, SLC12A2, SLC12A2-DT, SLC12A4, SLC12A5, SLC12A5-AS1, SLC12A6, SLC12A7, SLC12A8, SLC12A9, SLC12A9-AS1, SLC13A3, SLC13A5, SLC15A1, SLC15A3, SLC15A4, SLC16A1, SLC16A10, SLC16A11, SLC16A12, SLC16A13, SLC16A14, SLC16A14P1, SLC16A2,
SLC16A3, SLC16A5, SLC16A6, SLC16A7, SLC16A8, SLC16A9, SLC17A3, SLC17A5, SLC17A7, SLC17A8, SLC17A9, SLC18A2, SLC18A2-AS1, SLC18A3, SLC18B1, SLC19A1, SLC19A2, SLC19A3, SLC1A1, SLC1A2, SLC1A2-AS2, SLC1A3, SLC1A4, SLC1A5, SLC1A6,
SLC20A1, SLC20A2, SLC22A11, SLC22A15, SLC22A16, SLC22A17, SLC22A2, SLC22A23, SLC22A3, SLC22A31, SLC22A4, SLC22A5, SLC23A2, SLC24A1, SLC24A3, SLC24A4, SLC25A1, SLC25A10, SLC25A11, SLC25A12, SLC25A13, SLC25A14, SLC25A15, SLC25A16, SLC25A17,
SLC25A19, SLC25A21, SLC25A22, SLC25A23, SLC25A24, SLC25A25, SLC25A26, SLC25A28, SLC25A29, SLC25A3, SLC25A30, SLC25A32, SLC25A33, SLC25A34, SLC25A35, SLC25A36, SLC25A37, SLC25A38, SLC25A39, SLC25A39P2, SLC25A4, SLC25A40, SLC25A42, SLC25A43, SLC25A44,
SLC25A45, SLC25A46, SLC25A48, SLC25A5, SLC25A5-AS1, SLC25A51, SLC25A53, SLC25A6, SLC26A1, SLC26A10P, SLC26A11, SLC26A2, SLC26A4, SLC26A5, SLC26A6, SLC26A8, SLC27A1, SLC27A2, SLC27A3, SLC27A4, SLC27A5, SLC27A6, SLC29A1, SLC29A2, SLC29A3,
SLC29A4, SLC2A1, SLC2A1-DT, SLC2A10, SLC2A11, SLC2A13, SLC2A14, SLC2A4, SLC2A4RG, SLC2A5, SLC2A6, SLC2A8, SLC2A9, SLC30A1, SLC30A10, SLC30A2, SLC30A3, SLC30A4, SLC30A5, SLC30A6, SLC30A6-DT, SLC30A7, SLC30A8, SLC30A9, SLC31A1,
SLC31A2, SLC32A1, SLC33A1, SLC33A2, SLC34A2, SLC35A1, SLC35A2, SLC35A3, SLC35A4, SLC35A5, SLC35B1, SLC35B2, SLC35B3, SLC35B4, SLC35C1, SLC35D1, SLC35D2, SLC35D3, SLC35D4, SLC35E1, SLC35E2B, SLC35E4, SLC35F1, SLC35F2, SLC35F3,
SLC35F4, SLC35F5, SLC35F6, SLC35G1, SLC35G2, SLC35H1, SLC36A1, SLC36A4, SLC37A1, SLC37A2, SLC37A3, SLC37A4, SLC38A1, SLC38A10, SLC38A11, SLC38A12, SLC38A2, SLC38A2-AS1, SLC38A3, SLC38A4, SLC38A4-AS1, SLC38A5, SLC38A6, SLC38A7, SLC38A8,
SLC38A9, SLC39A1, SLC39A10, SLC39A11, SLC39A13, SLC39A13-AS1, SLC39A14, SLC39A3, SLC39A4, SLC39A6, SLC39A7, SLC39A8, SLC39A9, SLC3A2, SLC40A1, SLC41A1, SLC41A2, SLC41A3, SLC41A3-AS1, SLC43A1, SLC43A2, SLC43A3, SLC44A1, SLC44A2, SLC44A3,
SLC44A3-AS1, SLC44A4, SLC45A2, SLC45A3, SLC45A4, SLC46A1, SLC46A2, SLC46A3, SLC47A1, SLC47A1P1, SLC48A1, SLC49A3, SLC49A4, SLC4A1, SLC4A10, SLC4A11, SLC4A1AP, SLC4A2, SLC4A3, SLC4A4, SLC4A7, SLC4A8, SLC4A8-AS1, SLC50A1, SLC51A,
SLC52A1, SLC52A2, SLC52A3, SLC5A2, SLC5A3, SLC5A4-AS1, SLC5A5, SLC5A6, SLC5A7, SLC60A1, SLC60A2-DT, SLC61A1, SLC66A1, SLC66A1LP, SLC66A2, SLC66A3, SLC67A1, SLC67A2, SLC68A1, SLC6A1, SLC6A11, SLC6A12, SLC6A12-AS1, SLC6A15, SLC6A16,
SLC6A19, SLC6A2, SLC6A20, SLC6A3, SLC6A4, SLC6A5, SLC6A6, SLC6A7, SLC6A8, SLC6A9, SLC71A1, SLC71A2, SLC71A3P, SLC75A1, SLC7A1, SLC7A10, SLC7A2, SLC7A4, SLC7A5, SLC7A5P1, SLC7A6, SLC7A6OS, SLC7A7, SLC7A8, SLC8A1,
SLC8A2, SLC8A3, SLC8B1, SLC9A1, SLC9A2, SLC9A3, SLC9A3-OT1, SLC9A5, SLC9A6, SLC9A7, SLC9A8, SLC9A9, SLC9B1, SLC9B2, SLC9D1, SLCO2A1, SLCO3A1, SLCO4A1, SLCO4A1-AS1, SLCO4C1, SLCO5A1, SLCO5A1-AS1, SLF1, SLF2, SLFN11,
SLFN12L, SLFN13, SLFN5, SLIRP, SLIRP-OT1, SLIT1, SLIT2, SLIT3, SLITRK2, SLITRK3, SLITRK4, SLITRK5, SLK, SLMAP, SLTM, SLU7, SLX4, SLX9, SMAD1, SMAD2, SMAD3, SMAD4, SMAD5, SMAD6, SMAD7,
SMAD9, SMAGP, SMAP1, SMAP2, SMARCA1, SMARCA2, SMARCA4, SMARCA5, SMARCAD1, SMARCAD1-DT, SMARCAL1, SMARCC1, SMARCC2, SMARCD1, SMARCD2, SMARCD3, SMARCE1, SMC1A, SMC1B, SMC2, SMC3, SMC4, SMC5, SMC6, SMCHD1,
SMCO4, SMCR8, SMDT1, SMG1, SMG1P1, SMG1P3, SMG1P5, SMG5, SMG6, SMG7, SMG7-AS1, SMG8, SMG9, SMIM1, SMIM10L2A, SMIM10L2B, SMIM12, SMIM13, SMIM14, SMIM14-DT, SMIM15, SMIM15P2, SMIM19, SMIM2-AS1, SMIM20,
SMIM23, SMIM24, SMIM26, SMIM29, SMIM30, SMIM32, SMIM36, SMIM43, SMIM45, SMIM5, SMIM7, SMKR1, SMNDC1, SMO, SMOC1, SMOC2, SMOX, SMPD1, SMPD2, SMPD3, SMPD4, SMPD4BP, SMPD4P1, SMPDL3A, SMS,
SMTN, SMTNL2, SMU1, SMUG1, SMURF1, SMURF2, SMYD2, SMYD3, SMYD4, SMYD5, SNAI1, SNAI2, SNAI3, SNAI3-AS1, SNAP23, SNAP25, SNAP25-AS1, SNAP29, SNAP47, SNAP91, SNAPC1, SNAPC2, SNAPC3, SNAPC4, SNAPC5,
SNAPIN, SNCA, SNCA-AS1, SNCAIP, SNCB, SNCG, SND1, SNED1, SNF8, SNHG1, SNHG10, SNHG11, SNHG12, SNHG15, SNHG16, SNHG17, SNHG18, SNHG19, SNHG20, SNHG21, SNHG25, SNHG26, SNHG28, SNHG29, SNHG3,
SNHG31, SNHG32, SNHG33, SNHG4, SNHG5, SNHG7, SNHG8, SNIP1, SNN, SNORA13, SNORA14B, SNORA16A, SNORA21, SNORA24, SNORA24B, SNORA26, SNORA29, SNORA48, SNORA50B, SNORA50C, SNORA52, SNORA57, SNORA64, SNORA68, SNORA71D,
SNORA71E, SNORA73B, SNORA78, SNORA7A, SNORA80B, SNORA84, SNORA9, SNORC, SNORD101, SNORD104, SNORD114-27, SNORD115-11, SNORD115-13, SNORD115-20, SNORD115-37, SNORD115-8, SNORD116-8, SNORD118, SNORD12C, SNORD15A, SNORD1C, SNORD2, SNORD24, SNORD25, SNORD26,
SNORD33, SNORD34, SNORD35A, SNORD42B, SNORD43, SNORD45A, SNORD45C, SNORD46, SNORD48, SNORD49A, SNORD50B, SNORD54, SNORD55, SNORD58A, SNORD58B, SNORD59A, SNORD60, SNORD84, SNORD95, SNPH, SNRK, SNRNP200, SNRNP25, SNRNP35, SNRNP40,
SNRNP70, SNRPA, SNRPA1, SNRPA1-DT, SNRPB, SNRPB2, SNRPC, SNRPD1, SNRPD2, SNRPD3, SNRPE, SNRPF, SNRPF-DT, SNRPG, SNRPN, SNTB1, SNTB2, SNTG1, SNTG2, SNTG2-AS1, SNU13, SNUPN, SNURF, SNX1, SNX10,
SNX10-AS1, SNX11, SNX12, SNX13, SNX14, SNX15, SNX16, SNX17, SNX18, SNX19, SNX2, SNX20, SNX21, SNX22, SNX24, SNX25, SNX25P1, SNX27, SNX29, SNX3, SNX30, SNX30-DT, SNX31, SNX32, SNX33,
SNX4, SNX5, SNX6, SNX7, SNX8, SNX9, SOAT1, SOBP, SOCS1, SOCS2, SOCS2-AS1, SOCS3, SOCS3-DT, SOCS4, SOCS5, SOCS5P5, SOCS6, SOCS7, SOD1, SOD1P3, SOD2, SON, SORBS1, SORBS2, SORBS2-AS1,
SORBS3, SORCS1, SORCS2, SORCS3, SORD, SORL1, SORT1, SOS1, SOS2, SOST, SOSTDC1, SOWAHA, SOWAHB, SOWAHC, SOWAHD, SOX1, SOX1-OT, SOX10, SOX11, SOX12, SOX13, SOX14, SOX18, SOX2, SOX2-OT,
SOX21, SOX21-AS1, SOX3, SOX30, SOX5, SOX6, SOX7, SOX8, SOX9, SOX9-AS1, SP1, SP100, SP2, SP3, SP4, SP5, SP6, SP7, SP8, SP9, SPA17, SPACA5, SPACA6, SPACA9, SPAG1

Factor: KDM2B (lysine demethylase 2B)
